S100A2
Homo sapiens, Harmonizome dataset Pathway Commons Protein-Protein Interactions

S100 calcium binding protein A2. The protein encoded by this gene is a member of the S100 family of proteins containing 2 EF-hand calcium-binding motifs. S100 proteins are localized in the cytoplasm and/or nucleus of a wide range of cells, and involved in the regulation of a number of cellular processes such as cell cycle progression and differentiation. S100 genes include at least 13 members which are located as a cluster on chromosome 1q21. This protein may have a tumor suppressor function. Chromosomal rearrangements and altered expression of this gene have been implicated in breast cancer. [provided by RefSeq, Jul 2008] (NCBI Entrez Gene Database, 6273)

Link: http://www.ncbi.nlm.nih.gov/gene/6273
Set type: interacting protein
Association: protein-protein associations from low-throughput or high-throughput protein-protein interaction data
Measurement: association by data aggregation

Genes (230):
ACADVL, ACTB, ACTBL2, ACTC1, ACTN1, AHCY, AHNAK, AHSG, ALDOA, ANXA1, ANXA3, ANXA5, APMAP, AREG, ARF1, ARF4, ATF2, ATP1A1, ATP2A2, ATP2A3, ATP5F1B, ATP5PO, BASP1, BCAP31, BSG,
CAD, CALM1, CALR, CALU, CANX, CAP1, CAPNS1, CBX3, CBX5, CCT2, CCT3, CCT4, CCT5, CD44, CFL1, CLIC1, COLGALT1, CS, CTNNB1, CTNND1, CTTN, CYC1, CYCS, DDOST, DDX39B,
DES, DHX9, DLD, DNAJA1, EEF1A1, EEF1D, EEF2, EIF5A, ENO1, ERO1A, ERP29, FH, FKBP4, FSCN1, FUBP1, GANAB, GAPDH, GLS, GLUD2, GNB2, GRPEL1, GSTP1, GTF2I, H2AC7, H2BC7,
H3-4, H4C6, HADHA, HADHB, HBA2, HK1, HNRNPH1, HNRNPU, HNRNPUL2, HSP90AA1, HSP90AB1, HSP90B1, HSPA5, HSPA8, HSPB1, HSPD1, HSPE1, HSPH1, HTR7, IMMT, IQGAP1, ITGA2, ITGB1, ITGB4, KMT5C,
KPNA2, KRT18, KRT7, KRT8, LDHA, LDHB, MARCKS, MATR3, MCM7, MDH2, MDM2, MFAP4, MYDGF, MYH14, MYH9, MYL6, MYLK2, NACA, NME2P1, NPM1, OAT, OFD1, P4HB, PCBP1, PCNA,
PDIA3, PDIA4, PFKP, PFN1, PGAM1, PGK1, PHB1, PHB2, PKM, PPIA, PPIB, PPID, PPIF, PPP1CA, PRDX3, PRDX5, PSMD2, PTPN1, RAB11A, RAB14, RAB2A, RAB2B, RAB7A, RHOC, RPL11,
RPL12, RPL23, RPL23A, RPL27A, RPL30, RPLP0, RPLP1, RPN1, RPS11, RPS13, RPS15A, RPS17, RPS18, RPS25, RPS3, RPS3A, RPS4Y1, RPS5, RTN4, S100A10, S100A11, S100P, SERPINH1, SFN, SFPQ,
SFXN1, SHMT2, SLC25A12, SLC25A13, SLC25A3, SLC25A5, SLC2A1, SLC3A2, SPG7, SPTAN1, SQOR, SSB, STIP1, STUB1, SUPT16H, TACSTD2, TAGLN2, TCP1, TFRC, TIMM9, TMED10, TMX1, TNKS, TP53, TPI1,
TPM1, TPM2, TPM3, TPM4, TUBA1A, TUBA1B, TUBA1C, TUBA4A, TUBA8, TUBB, TUBB1, TUBB2A, TUBB3, TUBB6, TUFM, TXNDC5, UBC, UQCRC1, UQCRC2, VAPA, VDAC1, VDAC2, VDAC3, VIM, WBP4,
XRCC5, XRCC6, YWHAB, YWHAG, YWHAZ
